# GO0046961 proton transporting atpase activity rotational mechanism

Organism: Homo sapiens
Source: miEAA, miRWalk GO mature

microRNAs (62):
- hsa-miR-26b-5p
- hsa-miR-3200-3p
- hsa-miR-30a-5p
- hsa-let-7b-5p
- hsa-miR-324-3p
- hsa-miR-151a-5p
- hsa-miR-421
- hsa-miR-149-5p
- hsa-miR-877-3p
- hsa-miR-128-3p
- hsa-miR-196a-5p
- hsa-miR-221-3p
- hsa-miR-1-3p
- hsa-miR-30b-5p
- hsa-let-7a-5p
- hsa-miR-23a-3p
- hsa-miR-15a-5p
- hsa-miR-93-5p
- hsa-miR-1226-5p
- hsa-miR-132-3p
- hsa-miR-361-5p
- hsa-miR-26a-5p
- hsa-miR-320a-3p
- hsa-let-7f-5p
- hsa-miR-125b-5p
- hsa-miR-3181
- hsa-miR-423-5p
- hsa-miR-125a-3p
- hsa-miR-16-5p
- hsa-miR-130b-3p
- hsa-miR-629-3p
- hsa-miR-769-3p
- hsa-miR-652-3p
- hsa-miR-19b-3p
- hsa-miR-155-5p
- hsa-miR-503-5p
- hsa-miR-339-3p
- hsa-miR-320b
- hsa-miR-218-5p
- hsa-miR-101-3p
- hsa-miR-331-3p
- hsa-miR-615-3p
- hsa-miR-455-3p
- hsa-miR-18a-3p
- hsa-miR-92a-3p
- hsa-miR-335-5p
- hsa-miR-17-5p
- hsa-miR-124-3p
- hsa-miR-100-5p
- hsa-miR-193b-3p
- hsa-miR-181a-5p
- hsa-miR-1301-3p
- hsa-miR-324-5p
- hsa-miR-99a-5p
- hsa-miR-24-3p
- hsa-let-7c-3p
- hsa-miR-15b-5p
- hsa-miR-374b-5p
- hsa-miR-30c-5p
- hsa-miR-744-5p
- hsa-miR-23b-3p
- hsa-miR-1229-3p
